ERICH1 (Homo sapiens): relations recorded in curated interaction databases

ERICH1 interacts with ARL16 (BioGRID) [PMID 35844135]; CBX3 (BioGRID) [PMID 34079125]; COIL (BioGRID) [PMID 34079125]; CSNK2B (BioGRID) [PMID 35271311]; EWSR1 (BioGRID) [PMID 24999758]; H3-3A (BioGRID) [PMID 36089195]; H3-3B (BioGRID) [PMID 36089195]; MTG1 (IntAct/BioGRID) [PMID 32296183]; PSENEN (BioGRID) [PMID 33961781]; RPS6 (BioGRID) [PMID 34079125]; SNRPD2 (BioGRID) [PMID 35271311]; SNRPF (BioGRID) [PMID 35271311]; TERF2IP (BioGRID) [PMID 34079125]; XRCC4 (BioGRID) [PMID 33961781]; ZRANB1 (BioGRID) [PMID 35944360].